Organism: Mus musculus
Source: Enrichr library MGI Mammalian Phenotype 2017
Set type: genes associated with a phenotype

Genes (49):
Adra1b Arsg Cacna1b Camk4 Chst10 Cnr1 Cplx2 Crhr1 Csf1r Disc1 Dlg4 Fmr1 Fosb Ghr Gnai1 Gsk3b Hcn1 Hdc Htt Idua Il6 Jakmip1 Kcnab2 Ksr1 Lepr
Limk1 Mbd5 Mdk Mid1 Neto1 Nlgn3 Nos3 Npas2 Nr2e1 Nrcam Oprl1 Pah Pde4b Per1 Prex1 Rorb Rps6ka3 Shank2 Th Timp3 Tlr3 Ube3a Ubr1 Zfp521

Set: MP:0002063 abnormal learning/memory/conditioning
